microRNA set: U2-type prespliceosome (GO:0071004)
Species: Mus musculus
Database: miEAA, GO Annotations indirect mature

microRNAs (34):
mmu-miR-669f-3p, mmu-miR-338-3p, mmu-miR-3082-5p, mmu-miR-302b-3p, mmu-miR-181a-5p, mmu-miR-665-3p, mmu-miR-5126, mmu-miR-302d-3p, mmu-miR-17-5p, mmu-miR-3089-5p, mmu-miR-302a-3p, mmu-miR-709, mmu-miR-329-3p, mmu-miR-139-5p, mmu-miR-532-5p, mmu-miR-136-5p, mmu-miR-1197-3p, mmu-miR-1195, mmu-miR-105, mmu-miR-149-5p, mmu-miR-294-3p, mmu-miR-876-5p, mmu-miR-3969, mmu-miR-425-5p, mmu-miR-1199-5p,
mmu-miR-340-5p, mmu-miR-362-3p, mmu-miR-362-5p, mmu-miR-298-5p, mmu-miR-5135, mmu-miR-295-3p, mmu-miR-511-5p, mmu-miR-291a-3p, mmu-miR-466i-3p
